Organism: Mus musculus
Source: MSigDB 2026.2.Mm, GO biological process

Members (14):
Nme4 Ugdh Yme1l1 Lrrc8a Prps2 Mat2a Nme3 Letm1 Spast Nme1 Lrrc8c Twnk Lrrc8d Fignl1

Gene set: GOBP_PROTEIN_HEXAMERIZATION
protein hexamerization
Exact source: GO:0034214
